DNAAF5 (Homo sapiens): relations recorded in curated interaction databases

DNAAF5 interacts with ACTR3 (BioGRID) [PMID 22863883]; APLNR (IntAct/BioGRID) [PMID 28514442, 33961781]; AQP3 (BioGRID) [PMID 33961781]; ARF6 (IntAct) [PMID 17353931]; ARHGAP24 (BioGRID) [PMID 36168627]; ARL4D (BioGRID) [PMID 33961781]; ARMC1 (BioGRID) [PMID 26344197]; ASXL1 (BioGRID) [PMID 32683582]; AVPR2 (BioGRID) [PMID 33961781]; B3GAT3 (IntAct/BioGRID) [PMID 26186194, 28514442, 33961781]; BRF2 (IntAct/BioGRID) [PMID 17353931]; BSG (IntAct/BioGRID) [PMID 26186194, 28514442, 33961781, 34709727]; C19orf38 (BioGRID) [PMID 33961781]; C3orf18 (BioGRID) [PMID 33961781]; C5AR1 (BioGRID) [PMID 33961781]; CASP4 (IntAct/BioGRID) [PMID 17353931]; CCNF (BioGRID) [PMID 36114006]; CD40 (BioGRID) [PMID 33961781]; CD70 (BioGRID) [PMID 33961781]; CD80 (BioGRID) [PMID 33961781]; CFTR (IntAct) [PMID 36012204]; CHMP4B (IntAct/BioGRID) [PMID 26496610]; CHRM4 (IntAct/BioGRID) [PMID 28514442, 33961781]; CIAO1 (IntAct/BioGRID) [PMID 17353931]; CIAO2A (BioGRID) [PMID 33961781].
DNAAF5 interacts with CLEC16A (BioGRID) [PMID 36538041]; CMKLR1 (BioGRID) [PMID 33961781]; CMTM8 (BioGRID) [PMID 33961781]; COMTD1 (BioGRID) [PMID 26186194, 33961781]; CSTF1 (BioGRID) [PMID 26344197]; CUL3 (BioGRID) [PMID 35563538]; CXCL16 (BioGRID) [PMID 33961781]; CXCR4 (BioGRID) [PMID 33961781]; CYB5B (BioGRID) [PMID 33961781]; D2HGDH (BioGRID) [PMID 33961781]; DCUN1D1 (BioGRID) [PMID 26344197]; DDRGK1 (BioGRID) [PMID 32807901]; DNAI2 (BioGRID) [PMID 25232951, 33961781]; DPEP1 (BioGRID) [PMID 33961781]; EEF1AKMT3 (BioGRID) [PMID 33961781]; EFNA4 (BioGRID) [PMID 33961781]; EFNB1 (BioGRID) [PMID 33961781]; EGFR (BioGRID) [PMID 23956138, 24797263]; EZH2 (IntAct/BioGRID) [PMID 26496610]; FAM234A (BioGRID) [PMID 33961781]; FEZ1 (IntAct/BioGRID/HPRD) [PMID 16169070]; FKBP10 (BioGRID) [PMID 22863883]; FLNA (BioGRID) [PMID 26344197]; FPR1 (BioGRID) [PMID 33961781]; FPR2 (BioGRID) [PMID 33961781].
DNAAF5 interacts with FSCN1 (BioGRID) [PMID 31298480]; FXYD3 (BioGRID) [PMID 33961781]; FZD10 (BioGRID) [PMID 33961781]; GFPT1 (BioGRID) [PMID 26344197]; GPR17 (BioGRID) [PMID 33961781]; GPR182 (BioGRID) [PMID 33961781]; GPR45 (BioGRID) [PMID 33961781]; GPRC5D (BioGRID) [PMID 33961781]; GRK2 (BioGRID) [PMID 26344197]; GSTK1 (IntAct/BioGRID) [PMID 17353931]; GSTM3 (BioGRID) [PMID 33961781]; GYPA (BioGRID) [PMID 33961781]; H2AP (BioGRID) [PMID 33961781]; HCST (BioGRID) [PMID 33961781]; HNRNPF (BioGRID) [PMID 22863883]; HNRNPL (BioGRID) [PMID 28611215]; HRAS (IntAct/BioGRID) [PMID 34591612]; HSPB8 (BioGRID) [PMID 33961781]; IL13RA2 (IntAct/BioGRID) [PMID 28514442, 33961781]; ILK (IntAct/BioGRID) [PMID 17353931]; ITPK1 (BioGRID) [PMID 26344197]; KCTD14 (BioGRID) [PMID 33961781]; KDF1 (BioGRID) [PMID 32239614]; KLK15 (BioGRID) [PMID 33961781]; LDLRAD1 (BioGRID) [PMID 33961781].
DNAAF5 interacts with LMBR1L (BioGRID) [PMID 31073040]; LMNA (BioGRID) [PMID 32344865]; LRRK2 (IntAct) [PMID 31046837]; LYPD3 (BioGRID) [PMID 26186194]; MAGEA6 (IntAct/BioGRID) [PMID 17353931]; MAGED1 (IntAct/BioGRID) [PMID 17353931]; MAPK1 (BioGRID) [PMID 26344197]; MAS1 (BioGRID) [PMID 33961781]; METTL1 (BioGRID) [PMID 22863883]; MFSD4A (BioGRID) [PMID 33961781]; MOV10 (BioGRID) [PMID 22658674]; MS4A4A (IntAct/BioGRID) [PMID 30833792]; MYC (IntAct) [PMID 17353931]; NBR1 (BioGRID) [PMID 33545068]; NCR3LG1 (BioGRID) [PMID 33961781]; NEK6 (IntAct) [PMID 17353931]; NPAS1 (BioGRID) [PMID 33961781]; NPLOC4 (BioGRID) [PMID 22863883]; NPTN (BioGRID) [PMID 33961781]; NPY2R (BioGRID) [PMID 33961781]; NRG1 (IntAct/BioGRID) [PMID 26186194, 28514442, 33961781]; NT5E (IntAct/BioGRID) [PMID 26186194, 28514442, 33961781]; NTRK1 (BioGRID) [PMID 25921289]; NXF1 (BioGRID) [PMID 22658674]; OPRM1 (IntAct/BioGRID) [PMID 28514442, 33961781].
DNAAF5 interacts with P2RY10 (BioGRID) [PMID 33961781]; P2RY8 (BioGRID) [PMID 26186194, 33961781]; PFKL (BioGRID) [PMID 36276075]; PGRMC1 (IntAct/BioGRID) [PMID 17353931]; PHLDA3 (IntAct/BioGRID) [PMID 17353931]; PLBD1 (BioGRID) [PMID 33961781]; PLD3 (BioGRID) [PMID 35007762]; PLEKHA4 (BioGRID) [PMID 31091453]; PLEKHG7 (BioGRID) [PMID 33961781]; PLK1 (IntAct/BioGRID) [PMID 26496610]; PNKP (IntAct/BioGRID) [PMID 17353931]; POLR2C (BioGRID) [PMID 34079125]; PPP2R1A (BioGRID) [PMID 22863883]; PPP2R1B (BioGRID) [PMID 22863883]; PPP2R5D (BioGRID) [PMID 26344197]; PSG11 (BioGRID) [PMID 33961781]; PTGIR (IntAct/BioGRID) [PMID 28514442, 33961781]; PTP4A3 (IntAct/BioGRID) [PMID 17353931]; PTPRF (BioGRID) [PMID 26344197]; PTPRM (BioGRID) [PMID 28675297]; PTPRN (BioGRID) [PMID 27432908]; RAD23B (BioGRID) [PMID 26344197]; RFXANK (BioGRID) [PMID 33961781]; RRM2 (BioGRID) [PMID 26344197]; RUSF1 (BioGRID) [PMID 33961781].
DNAAF5 interacts with SAP18 (IntAct) [PMID 17353931]; SCARA3 (BioGRID) [PMID 33961781]; SEMA4C (BioGRID) [PMID 33961781]; SH2D3C (IntAct/BioGRID) [PMID 31980649]; SLC15A1 (IntAct/BioGRID) [PMID 28514442, 33961781]; SLC16A11 (IntAct) [PMID 28666119]; SLC18A2 (BioGRID) [PMID 33961781]; SLCO1B1 (BioGRID) [PMID 33961781]; STIP1 (BioGRID) [PMID 33239621]; STOM (IntAct/BioGRID) [PMID 27173435]; TIPARP (BioGRID) [PMID 35439318]; TMCO3 (IntAct/BioGRID) [PMID 28514442, 33961781]; TMPRSS11B (BioGRID) [PMID 34709727]; TRIM35 (BioGRID) [PMID 33961781]; TRIM67 (BioGRID) [PMID 36215168]; TSC22D1 (IntAct/BioGRID) [PMID 17353931]; UBXN6 (BioGRID) [PMID 33961781]; UNC93B1 (IntAct/BioGRID) [PMID 30833792]; USP32 (BioGRID) [PMID 33961781]; USP39 (BioGRID) [PMID 36276075]; VCP (BioGRID) [PMID 29540532]; VIPR2 (IntAct/BioGRID) [PMID 28514442, 33961781]; WEE2-AS1 (BioGRID) [PMID 36168628]; XPO6 (BioGRID) [PMID 26344197]; ZBED10P (BioGRID) [PMID 33961781].
DNAAF5 interacts with ZBTB16 (IntAct/BioGRID/HPRD) [PMID 16169070]; ZRANB1 (BioGRID) [PMID 35944360].
DNAAF5 is in a complex with DNAAF2 (CORUM) [PMID 29358401]; SPAG1 (CORUM) [PMID 29358401].